# Acyl CoA DH/ox M

Organism: Homo sapiens
Source: Enrichr library Pfam InterPro Domains
Set type: genes whose proteins contain a domain or belong to a family
Resource: ftp://ftp.ebi.ac.uk/pub/databases/interpro/

Genes (14):
ACADVL, ACADS, ACADM, ACAD8, ACAD11, ACADSB, GCDH, ACOX3, ACOX2, IPR006091, IVD, ACOX1, ACAD9, ACAD10
